Organism: Homo sapiens
Source: Enrichr library Rummagene signatures
Set type: gene sets mined from supplementary tables of open-access papers
Resource: https://rummagene.com/

Labelled down (1478):
MDM4, SLC22A1, SEMA3A, TEK, ANG, DGKA, HMBS, HLA-DQA1, MPC2, ENPP1, FN3K, NOS3, TUBB4B, JAK1, EDA, IGFBP4, JUN, OGA, PLA2R1, ANGPTL4, AQP2, PDE6G, SH3KBP1, RHOF, MGP,
FABP4, FNDC5, F3, MMP9, DPYS, ROBO1, MAD2L2, CFD, EOMES, TNFRSF19, SPG7, DNASE1, G6PC1, CSH2, MPO, RPL17, HSPB3, HMGB1, EZR, CTSV, SLC9A3, G6PD, ZNF236, STAT1, TRAF5,
HTR2A, AIFM2, PSEN1, PRL, XIAP, PRRX2, PICK1, SERPINA5, GPX1, ACR, LIMK2, SLC33A1, ITLN1, HMGN1, KRT19, ACACB, ADM, EDNRA, PLAU, ITGA3, OPN1SW, SAA1, IL19, CCN3, IFI44,
CEACAM1, F2R, ACTN4, BLVRB, STXBP4, SLC2A12, AGER, SMAD4, POPDC3, UCP1, CYGB, APOL4, IFNG, PDE7B, CADM1, UBE2D1, GLB1, TNFAIP8, MAIP1, EBF2, TGFA, SOD3, AXIN1, MEFV, BDNF,
RGN, MSRB3, NSF, HLA-DRB5, HRG, SPIB, CR1L, ST3GAL4, ERF, CRYZ, LAD1, NTNG1, RIPK3, KNG1, PPP5C, PLSCR3, KIRREL1, GOT2, RXRA, LIN28A, FN1, MERTK, BAMBI, LRP2, PDE6D,
PHLDB1, DNMT1, SHROOM3, AKT1S1, CSF1, SELL, LUM, GRAP2, GLP1R, MAFK, APOA1, IL2, LPAR1, E2F1, CACNA1C, CD22, NRP1, CALM3, CDH1, ATL1, YBX1, WNT5A, CXCL9, TREM1, CD9,
NTRK1, OPN1MW2, WFS1, CCL2, FOXO6, FBXL20, S1PR1, SRC, GZF1, CPS1, SST, HRH4, CDT1, HHIP, SNAP25, HLA-DQB1, COL8A1, GSTP1, NOTCH4, L3MBTL3, LRG1, PKM, LIPC, CSF3, DMP1,
B2M, PGF, CNTN4, OPTN, REL, ACTA2, DEFB1, PTPN1, SMAD5, PSG7, ARHGAP31, CYBA, UNC13B, ADORA3, UBE4A, LEF1, SLC22A3, DNMT3A, PDE1A, MTTP, XPR1, PRSS27, TGFBR1, ADAMTS9, AKR1B15,
CIC, TNFRSF11B, BNIP3, IDO1, CA4, ALPK1, ASAH2, ST13P4, AHSG, WNT16, RASA1, TRPV1, TNFRSF9, CTNNBL1, CDH3, TGM4, GPX4, EZH2, CXCL11, SIRT3, MFN2, IL18BP, MICAL1, NT5C1A, PIAS4,
ABCB11, DDIT4, PSMD9, RNASE3, IL1A, HNF1B, GH1, DNASE1L3, CNR1, APOL2, SLC22A8, HAVCR1, ANXA13, HSPB1, DSEL, PEPD, GJB2, MAPK1, SCAF4, TGFB1I1, NAT1, MTSS1, ARSA, PDE10A, FOXO1,
IL20RB, STAT5A, NDUFAB1, EPHA3, CD109, SLC9A1, AKT1, ROCK1, PDE8A, LIPE, TTR, AFF3, ARAP1, FMOD, ALDH2, C3, PCSK9, ELAVL1, PTPN22, CD19, DKK2, TXNL4B, SOCS2, SIK3, PSG1,
SLC2A2, INMT, SRSF1, CABIN1, CX3CL1, CXCR3, FGF11, RDX, HMGA2, CD33, VCAM1, ROCK2, SIGLECL1, LMNA, CCK, SLC7A1, F10, NOTCH1, CHI3L1, APOM, MAP3K7, CACNA1F, XBP1, BEND7, OPN1LW,
PLA2G1B, RAPGEF5, HSD11B2, SERPINE1, PRKCA, CNR2, VIP, MAP3K5, MTDH, APOL1, MDK, AVP, SOSTDC1, GRN, MMP14, NAV2, FABP1, SORD, P2RX4, CXCL5, NOTCH2, ZFYVE9, GABRR1, MCAT, UVRAG,
TET2, PDE6H, AGTR2, HMGN5, SETD7, CCDC170, TKT, IL22, REV3L, TNC, IAPP, NUP43, CORIN, MAP2K3, PDE4D, IL5, DDX39B, ERCC8, SOD2, C1QTNF6, PTH1R, CREM, HLA-DRB1, MFHAS1, ESAM,
PDE1C, GLIPR1, SCD, CYP2J2, NAT2, JAZF1, COG6, CSHL1, YY1, ITGA1, NOTCH3, PAPPA, DCN, MRTFA, SHBG, PRKCB, CLYBL, HBD, IRAK4, PSG9, TIPE2, TF, CAMKK2, KCNN4, ACSM3,
TRIB3, PLXNA1, CD59, DISC1, IL1RN, F8, SERPINB4, MTHFR, SLC11A2, TUBB3, VEGFB, MDM2, TGFBR2, TP53INP1, BOK, ESR1, APEX1, PTPRO, TIMM44, TFG, CNDP2, THRB, STK4, ZNF746, ZEB2,
STC1, HHEX, BCL2L11, PDE6A, SGK1, G6PC2, ITGAX, RBP4, NUCB2, HNMT, UTS2, IPCEF1, ADD2, PRRC2A, IL6R, KIF2A, IGF2BP2, IGF1R, ROMO1, MBNL1, BGN, EPHX2, STK11, CCL21, ITPR3,
ATF4, CASP9, ATF6, HCN4, POLR1H, TFAP2A, PLPP3, BAK1, SOCS1, AKR1B10, CD80, TRPC1, TRIAP1, ANO3, TFF2, CASP3, MKKS, REG1B, ADGRD1, ICOS, VWF, SIRT1, RTCA, NOX3, FSTL4,
TCF12, REG1A, ANXA2P2, SERPINH1, AFM, MAPK6, CDKN1A, AHR, CD36, HYOU1, SMAD1, VDR, CDK10, BMP5, BRAP, SPEF2, TCF7, RALA, NPPA, TUBB, C5AR1, MC2R, ADRA1A, PTEN, IQGAP1,
SULT1E1, TIMP1, HTR3A, CCR5, PPARGC1A, SPP1, TTLL7, MBL2, GSDME, FASLG, MBTPS1, SCAF8, COG2, PPARG, NXPH2, APLNR, LOX, CEACAM6, ORM2, NPS, PTGER1, ANXA2, SIGLEC1, PLEKHH2, SORBS2,
NR0B2, IL1RAP, GREM1, NR1H4, ADORA2B, GUSB, IGFBP6, NDN, HSPG2, IMMP2L, PHLPP1, HLA-DQA2, TMSB4X, PTTG3P, TNFRSF10D, C1GALT1, LASP1, TAGLN, GJB1, XYLT2, ANGPT2, NPHS1, CFAP251, PECAM1, GSDMD,
PHACTR1, TPO, TNXB, SELP, SLC2A9, TSC2, MAOA, FSTL3, MMP3, PLAUR, EDNRB, SOX6, CASP8, ADRA1D, SLC25A16, ERBB2, DPP4, XYLT1, BDKRB2, FBN1, PDE4A, IL7R, PCNA, TUBB4A, MAPK7,
MSC, SREBF2, PDPN, EDN1, SLC12A3, TNFRSF1B, TFCP2, PKD2L1, KCNH2, GADD45B, GRAMD2B, BIRC8, PDGFRB, PDE1B, ACADL, GFPT1, FRMD3, AIF1, IL1R1, SLC16A3, AOPEP, APLN, MAFB, CAT, MAP2K1,
CTNNB1, HNRNPF, SKIC2, STIM2, BRD4, SIGLEC24P, TUBB6, PODXL, FABP5P3, ADRA1B, RBM45, PSME2, ARG1, REV1, SNAI2, CCL20, SREBF1, NCF1, CXCL16, UCN3, BMF, HMOX2, WDR83, IL10, SPARC,
MYH9, DPEP1, PLCE1, ANXA1, ARIH1, NCF1B, BBOX1, SOCS5, JAG1, CYP4B1, TXN, TAC1, ZFPM2, SOX9, DNTT, PLIN1, SLC22A6, ANXA3, IRS1, WT1, GHDC, XRCC1, UCHL1, CCN4, NLRP3,
SLC22A2, CREB1, WDR64, ADGRG2, FGF21, ALPP, SIAH1, KCNIP1, DCXR, CCL5, BDKRB1, MTHFD1L, BEST1, TNNT2, CR1, KLK1, PDE2A, HMGCR, CCND2, PTPN2, LIAS, PROCR, IPPK, XRCC6, FHL2,
IL33, SERPINC1, IGFBP2, NOX4, SFI1, CFH, CLDN2, KDR, NR3C2, ANO1, NFIC, F2RL1, PARP1, TRERF1, IL17A, APEH, GNG7, ATP5IF1, LRRC7, HMOX1, GLO1, ADORA2A, CP, ALG1L2, CD74,
GSTM5, CD63, CASP1, MMRN1, SERPINF2, GSN, ATP1B1, NOS1AP, PAQR3, IGFBP1, CHN2, CD79A, PEAR1, F2RL3, NF2, ALCAM, PAFAH1B2, PTAFR, PIK3C2B, ABCG1, PTGER2, SYVN1, NFATC1, CEACAM5, CACNA1S,
EGFR, STAP2, RAC1, CXCL6, NFKBIA, RNASE2, COL4A1, AKR1B1, MME, RPS12, IGF2, FGF23, TPM3, SOD1, CCKAR, SORBS1, PRKCSH, PRMT1, RGMA, SEC63, TGFBI, NKG7, ITGB3, GAK, FGL2,
DGCR2, ADAM10, OPN1MW, CYP11B1, PSME1, TNFRSF10A, NES, CYP27A1, CSF1R, HIPK2, PTTG1, IL20RA, PSMB8, GFPT2, RNF5, AKR1C4, DKK1, EIF2AK2, S100A8, FFAR2, NAMPT, CARM1, CERS4, MZF1, TIAM2,
SIGLEC6, TPT1P8, PLEK, MCIDAS, CTSL, CISH, GAPDH, F11, SMC2, DNAJB9, LCORL, MAP6, SLC25A1, NAGA, PINK1, XDH, PLA2G4A, FST, ENPP2, CACNA1D, RXRG, ZGLP1, SLC2A1, SMOX, MSN,
MCTP2, SYNPO, NOD2, HPR, LGALS9C, NEDD4L, TRIP10, ST13, CD34, MTNR1B, AIFM1, HSPA5, ACE, PIGN, HBB, NTN1, PEBP1, EPHB2, MFGE8, NLRC5, CNKSR3, BIK, KLKB1, TALDO1, TFPI,
PDE7A, DCBLD2, APAF1, IKBKB, GAS6, ADRA2B, TRIM13, EFHD2, CD4, ADH1A, DAAM1, MATN1, APOC1, BASP1, BAG6, CAPZA1, TNFSF11, STIM1, HDAC9, ZNF365, DNM1L, ACE2, AZGP1, LPO, AOC3,
PSG8, CCL24, CEACAM7, GAS1, CCL17, ERP44, RHBDF2, PPBP, PVR, NAA25, SDC2, CCL4, GABRB3, CHGA, CUBN, PDE5A, SLC30A7, EPO, EMP1, KL, PTHLH, LBP, MTRR, HLA-DRB4, DGUOK,
SMAD2, CYP24A1, NLRC4, WNT6, CD68, MMP8, SCARB1, SERPINB7, CCNG2, NALF2, APOH, DSP, S1PR2, ATP2B2, SELE, PFN3, ACVRL1, CCR1, CD2AP, TSEN2, CYP2E1, GLRA3, SLC12A1, CALHM3, ENTPD1,
IL1B, CCR2, HPGDS, DCSTAMP, NOS1, AKR1C1, NCALD, CXCL17, PLIN2, CD93, EXOSC4, CYP11B2, LARP6, ACTB, PDE6C, TNFSF14, SEC14L1, GCGR, HMGA1, SLC7A2, COL8A2, AVPR2, PPIA, MAEA, KLF4,
LRP6, CD163, FCN1, LGALS9B, NR5A1, SLC25A32, RPTOR, CSK, RBM43, MUC5AC, PRLR, THBD, SLC5A1, PTPRD, NKX2-3, HIF1A, FTO, SUCO, NAT8, ANGPTL8, CD40, APOL3, TNF, VGLL3, ERAP1,
CRYBG1, MMP19, GHR, CCT2, PTPN11, BTNL2, CUL5, MIF, DDTL, SAA2, SRF, GUCY2D, RNLS, ARSI, MTERF1, NFKB1, NHEJ1, TP53, PDE3B, FGF1, THBS1, AHI1, OLR1, FCN2, APPL1,
GPBAR1, MAPKAPK2, FABP2, ABO, NLRP12, THEM4, NSA2, PDE6B, PLCG1, GIPR, WNT4, DES, PGD, ABCA1, ANPEP, CD69, BGLAP, DLG2, NR4A1, RPS6KB1, TWSG1, ATP2A2, KIF11, ECE1, DCTN3,
SOX17, NRN1, BMP7, PLXDC2, TSPYL2, MGAT4C, CTNNBIP1, KDM6A, IL18, TFRC, SI, JAK2, P2RX7, MTHFS, SRL, HFE, PRKAG2, HCFC1, USF1, XRCC3, MICB, CTLA4, GNAS, IL12A, AQP11,
RAMP3, TRPC6, SLC6A6, SYNM, EEFSEC, MICA, FLT4, IRF5, TFEB, PDE3A, TGFB1, APOB, PSG4, PDE9A, DUSP1, E2F3, APOE, MASP2, PLG, CMA1, INS, IKZF1, SLC30A8, SLN, CD14,
NAT8B, PSG6, KLF2, CYBB, TRAF6, CPB2, STAT6, ARL5B, SERPINB3, IRAK1, F2, MMP7, TIMP2, KIF20B, ACKR2, NOS2, RBM38, SLC2A4, COLEC11, ZFP36, DBT, HPSE, TNFRSF1A, IL6ST, PDE4C,
BECN1, MMP2, CD44, PAX4, HDAC4, HLA-DRB3, MYF5, C1QTNF3, PARK7, SMAD3, CXCR4, EPOR, CALB1, QDPR, SLC17A5, GTPBP4, SLC29A1, KCNJ11, RCAN1, MSH5, ESD, VNN1, GLA, IL18R1, NISCH,
IL22RA2, NPNT, IL1R2, GCH1, CYP4F3, UCP2, SIRT4, CXCR5, TPT1, SEPHS1, CYCS, ABCD1, UBL4A, TGM2, CPVL, PKLR, CCL4L1, MAPK3, ERBB4, CLU, POSTN, ALG1, TIMM8A, GDF15, HLA-DRA,
MYOM2, FBLN1, PRDM16, GRAP, NGF, SLC5A2, ADAMTS13, APOC3, FOXO3, ADD1, MLIP, BMP4, ALOX12, SMAD7, RAD21L1, ATF3, SNAI1, TUBB1, PLAG1, LDLR, ADH1B, TCF7L2, GC, KLF5, NAALADL2,
TSBP1, SYK, CHM, MIOX, DERL2, PRSS8, GPI, MED25, FABP3, NOX1, VEGFC, PGS1, ALDH7A1, STIL, TSHR, LRPAP1, SFPQ, FBXW7, PTH, LPL, COL4A3, DGKH, VEGFA, RND3, PDE8B,
CGN, ADCY10, DRD2, FOXA1, ESM1, PEG3, PAQR4, AKR1C3, KRT18, IL9, RXFP1, FAR2, VTN, EIF2AK4, NFAT5, NR1I2, COMT, KIAA0825, KEAP1, UNC5B, MAP3K1, IGFBP7, IGFBP3, POU5F1B, CCN2,
KLF15, FABP5, ALPI, GHRL, CDH4, IL4, KLF6, HEMGN, CHKA, GYG1, MMP24, TRH, SUCNR1, TUBB2B, S100A6, PTN, SOST, HAMP, ADH1C, MSRA, TYR, PTK2, MPEG1, NCF1C, ENO2,
ORM1, CHAF1A, MRAS, CNDP1, ZFP90, LOXL2, INHBC, ALB, PITRM1, PON1, RPS6KA3, FLCN, IL13, SLC9A8, CDKAL1, PRC1, PNLIP, AGTR1, PHYH, LTA, TRPM6, ABCC4, MEF2C, KIRREL3, NXPH1,
CD40LG, TUBB2A, WNT3, SETD2, CSH1, CRP, ALOX15, NRK, DLEU7, TXNL1, LSM1, BAD, UCN, CDCA7, SLC25A3, CDKN2A, LRP5, ITGB1, UCP3, GPC5, PALLD, TNFRSF10C, TIMP3, SPRR3, PTGDS,
DNPEP, RAB38, SCGB1A1, ITLN2, EGR1, COMP, SOAT1, FLT1, HP, SPINK1, APELA, CYP19A1, SERPINA12, IRS2, CRX, LGALS3, NUP153, AQP5, AGBL1, PLAT, AMD1, NQO1, NCR3, ANGPT1, CTSB,
INPPL1, CLDN1, RIPK2, ZEB1, AKAP6, NMI, FSCN1, GRB2, PON2, ENG, MLYCD, ADRB1, OPN1MW3, CCL4L2, CHIT1, FARP2, SLC25A19, PTGS2, UMOD, ST13P5, RAMP2, TNXA, GRAPL, ADIPOQ, ATP6AP2,
AKR1C2, ERRFI1, TXNIP, ADAM17, AGRN, PRKD1, TCF4, LGALS1, FOXG1, AGT, HGF, TNFRSF10B, CDK7, USP22, NCK1, GLCCI1, RETN, SEZ6L, VASN, PSG3, GPC1, DNMT3B, DRD3, FGF2, GSTM1,
LEPR, ACHE, PTPRJ, VIM, IL15, MBTPS2, ADRA2A, MMP10, LMNB2, VASH2, UBB, PTTG2, NLRX1, LEP, LGALS9, SPON2, FAF1, SLCO6A1, MPZL2, ENPEP, CAPN10, DDOST, ANGPTL2, TNFSF10, DDAH1,
MATN2, PFKFB2, DACH1, SERPINF1, ERN1, FLOT2, UTS2R, DDT, NLRP1, ELN, HNF4A, POU5F1, ALPG, CDK5, CXCL10, ADRA2C, DUSP29, APOA5, IL23R, MMP16, CALCRL, NPHS2, SP3, RECK, AXIN2,
ICAM1, MAPT, USF2, VASH1, SERPINA1, OGN, KRT79, TXNDC9, SUV39H2, SNRNP27, NFE2L2, IRF2BPL, DDIT3, PPARD, SOX2, ENHO, LCN2, KCNMA1, PPARA, STAT3, IGF1, RARRES2, MTOR, HLA-DQB2, TRPV4,
RPGRIP1L, SLITRK3, ROBO2, ADRB3, CLXN, NUCLEOLIN, PDE4B, CDKN2B, PLEKHO1, SDC4, PODN, CAV1, MEP1B, PNMT, DUSP26, GSK3B, PACSIN2, ADCY9, KLF10, RGL1, IL6, PPP1R8, CPE, PTPRB, SPHK1,
DENR, TLR4, DUSP4, SH3BP2, IGFBP5, TSC1, IGF2R, BMP2, ELMO1, HCAR3, PPIF, MSTN, DUSP9, ATM, MLXIPL, SLX4IP, CPSF4, CRTC1, PRKAA2, UBE3C, HRH1, WDR12, ITPR2, PTGS1, IARS1,
AIDA, KCNQ1, UHRF1, CALD1, BCO1, NANOS1, TLR2, GHSR, HCAR2, KAT5, CSF2, PCLAF, GJA1, CST3, INSR, CXCL12, REN, GH2, CX3CR1, SMS, ANTXR1, CASR, NEURL1, EGF, GATM,
HNF1A, PSMA6, ILK

Gene set: PMC8832557-mmc3.xlsx-targets Associated With DN-target Gene Info Symbol
Study: PMC8832557
